# rhombomere 5 development

Organism: Mus musculus
Source: Gene Ontology annotations
Aspect: biological process
Evidence codes: IGI genetic interaction; IMP mutant phenotype

The process whose specific outcome is the progression of rhombomere 5 over time, from its formation to the mature structure. Rhombomeres are transverse segments of the developing rhombencephalon. Rhombomeres are lineage restricted, express different genes from one another, and adopt different developmental fates. Rhombomeres are numbered in anterior to posterior order.

Genes annotated directly (3):
- Hoxa1 (homeobox A1): acts upstream of or within, IGI with Hoxb1 (results in development of rhombomere 5) PMID:10529420; IMP (results in development of rhombomere 5) PMID:8102800; IMP (results in development of rhombomere 5) PMID:9806922
- Hoxb1 (homeobox B1): acts upstream of or within, IGI with Hoxa1 (results in development of rhombomere 5) PMID:10529420
- Mafb (MAF bZIP transcription factor B): acts upstream of or within, IMP (results in development of rhombomere 5) PMID:7925021

Further genes annotated to more specific terms (1):
- Egr2 (early growth response 2)

Identifier: GO:0021571
Parent terms: is a rhombomere development
Child terms with annotated genes: rhombomere 5 morphogenesis (1)
